PMC7961376 F1
Homo sapiens, Enrichr library PFOCR Pathways 2023

Study: PMC7961376
Set type: genes read from a pathway figure of a published paper
Resource: https://pfocr.wikipathways.org/

Genes (19):
MET, MTOR, NGF, MMP2, NTRK3, ARTN, HGF, NTRK1, CDK4, NTRK2, PSPN, CDK6, KRAS, NRTN, PTEN, CDH1, RET, PLP2, GDNF
